Organism: Homo sapiens
Source: DGIdb

Targets (5):
- AKT3 (AKT serine/threonine kinase 3): inhibitor; ChEMBL
- AKT2 (AKT serine/threonine kinase 2): inhibitor; ChEMBL
- RPS6KB2 (ribosomal protein S6 kinase B2): inhibitor; ChEMBL
- RPS6KB1 (ribosomal protein S6 kinase B1): inhibitor; ChEMBL
- AKT1 (AKT serine/threonine kinase 1): inhibitor; ChEMBL

Compound: LY-2780301
